Set: NFATC2
Species: Mus musculus
Database: Enrichr library JASPAR PWM Mouse 2025
Set type: genes with a predicted binding motif of a transcription factor near the promoter
Resource: https://jaspar.elixir.no/

Genes (2500):
A1cf, Aadacl3, Aadacl4, Aamp, Aard, Abca6, Abcb1b, Abcb5, Dcc, Abhd14a, Abi3bp, Abraxas1, Acap3, Acbd7, Acd, Ackr4, Acot1, Acot11, Acp3, Acp4, Acsm1, ACSM2B, Acsm5, Acta1, Actl6b,
Actr1a, Acy3, Adam12, Adam18, Adam2, Adam20, Adam29, Adamts19, Adamts5, Adap2, Adar, Adat3, Add3, Adgrb1, Adgrb3, Adgre1, Adgrg2, Adgrv1, ADH1B, ADH6, Adh7, Adipoq, Adipor1, Adtrp, Afap1,
Agbl4, Agpat5, Agtr2, Ahi1, Ahsa1, Aida, Aifm2, Ak4, Ak8, Akap4, Akap9, Akr1b10, Akr1d1, Aldh1a1, Aldh1a2, Aldh1l2, Aldh3b2, Alg10, Alox8, Alyref, Amacr, Amer3, Ampd3, Amph, Ang,
Angpt1, Angptl3, Ankar, Ankrd22, Ankrd34a, Ankrd37, Ankrd40, Anks4b, Ano2, Ano5, Ano7, Antkmt, Anxa13, Anxa5, Aoc1, Aoc3, Ap1g1, Ap2s1, Aph1b, Apoe, Apol7a, Arap1, Arf4, Arg2, Arhgap25,
Arhgef11, Arhgef12, Arhgef33, Arhgef6, Arhgef7, Arid1a, Ark2c, Arl13a, Arl8a, Armc3, Armcx1, Arpp19, Artn, Arx, As3mt, Asah2, Asb11, Asb15, Asb7, Asb9, Asic5, Aspdh, Atad1, Atf3, Atf4,
Atg2a, Atg4a, Atg4b, Atp13a5, Atp5f1d, ATP5MGL, Atp5mj, Atp5pb, Atp6v0d2, Atp6v1b1, Atp6v1c1, Atp6v1g3, Atp8a1, Atp8b4, Atpaf1, Atraid, Atxn1l, Avpr2, B2m, B3gat3, B3gnt5, Baat, Babam2, Bad, Bahd1,
Baiap2, Bank1, Bbs1, Bbs4, Bcas2, Bcl10, Bcl11b, Bcl2a1a, Bcl2l12, Bcl2l14, Bcl2l15, Bcl2l2, Bcl7b, Bdkrb1, Bex2, Bhmt, Birc2, Blnk, Blzf1, Bmp3, Bok, Bora, Bpifa1, Bpifa3, Bpnt1,
Brms1l, Brox, Bsph1, Bsx, BUB1B-PAK6, C1d, C1qtnf1, C1qtnf5, C1qtnf7, C1s1, C2cd4d, C3ar1, C8b, Ca13, Ca2, Cabcoco1, Cacna1c, Cacna2d3, Cacnb3, Cacng1, Cacng3, Cadm1, Cadm2, Calcrl, Calhm3,
Calhm4, Calhm5, Calml3, CALML5, Camkv, Capn6, Capns2, Cpb1, Card14, Carnmt1, Cartpt, Casp14, Casp3, Catip, Catspere1, Catsperg2, Cbr1, Cby2, Ccar1, Ccbe1, Ccdc15, Ccdc150, Ccdc158, Ccdc181, Ccdc184,
Ccdc190, Ccdc192, Ccdc198, Ccdc201, Ccdc22, Ccdc28b, Ccdc3, Ccdc30, Ccdc60, Ccdc73, Ccdc78, Ccdc89, Ccdc93, Ccdc97, Ccin, CCL21, CCL23, Ccl24, Ccl27a, Ccl5, Ccl7, Ccl8, Ccm2, Ccm2l, Ccnb3,
Ccng2, Ccni, Ccnyl1, Ccr1, Ccr3, Ccr5, Ccser1, Cd1d1, Cd200r1, Cd209a, Cd209b, Cd226, Cd247, Cd24a, Cd300c, Cd300e, Cd300lf, Cd300lg, Cd3d, Cd3e, Cd40lg, Cd46, Cd59a, Cd69, Cd72,
Cd79b, Cd86, Cd96, Cdc14a, Cdc16, Cdc27, Cdc34, Cdc42ep1, Cdc5l, Cdca3, Cdh13, Cdh15, Cdh17, Cdh18, Cdh19, Cdhr4, Cdipt, Cdk14, Cdk2ap1, Cdkal1, Cdpf1, Cdx4, Cebpz, Cep126, Cep20,
Cep72, Cep76, Cep85, Cept1, Cers4, Ces1g, CES2, Cfap119, Cfap126, Cfap157, Cfap299, Cfap418, Cfap54, Cfap57, Cfap90, Cfap91, Cfap97d1, Cfi, Cftr, Chac2, Champ1, Chchd3, Chchd4, Chchd6, Chd1l,
Chd6, Chd9, CHD9NB, Chgb, Chi3l1, Chia1, Chit1, Chka, Chl1, Chlsn, Chmp1b, Chodl, Chrm2, Chrna9, Chrnb1, Cib3, Cideb, Cimap1d, Cimip6, Ciroz, Cish, Ckap2l, CKMT1B, Cks1b, Clasp2,
CLCA4, Cldn25, CLDN34, Cldn7, Cldn8, Clec10a, CLEC18C, Clec1a, Clec2d, CLEC4C, Clec9a, Clmp, Cln8, Clrn2, Clstn3, Clta, Cltc, Cltrn, Cmc1, Cmc4, CMTM2, Cmya5, Cnbd1, Cnga1, Cnga4,
Cngb3, Cnot11, Cnot12, Cnot6l, Cnot7, Cnrip1, Cntn6, Cntrl, Coa4, Cog5, Coil, Col16a1, Col3a1, Col4a5, Col4a6, Col8a1, Col9a2, Colec11, Colec12, Copa, Cops2, Cops3, Cops6, Coq2, Coq3,
Cox15, Cox16, Cox17, Cox7a2, Cpa2, Cpa4, Cpa5, Cpap, Cplane2, Cpne2, Cpsf2, Cpsf7, Cpvl, Crabp1, Crebrf, Creg1, Crhr2, Cripto, Crisp1, Crisp3, Crot, Crtac1, Crx, Cryba2, Crybg3,
Cryzl1, Csnk2a2ip, Cspg5, Csrp1, Cst3, CST9L, Csta1, Cstb, Cstf2t, CTAG1B, Ctif, Ctnna2, Ctnnd1, Ctso, Ctxn2, Cul2, Cul4b, Cul7, Cul9, Cutc, Cwc15, Cwc22, Cwf19l1, Cxadr, Cxcl10,
Cxcl3, Cxcr1, Cxcr6, Cyb561a3, Cyb5b, Cyb5r4, Cylc1, Cylc2, Cyp1a2, Cyp26a1, Cyp27b1, CYP2A7, Cyp2e1, CYP3A5, CYP4F12, CYP4F2, CYP4F8, Cyp7b1, Cytip, Cyth2, Cyth4, Daam1, Dab2, Dach2, Dalrd3,
Dapp1, Daw1, Dcaf1, Dcaf12, Dcaf12l2, Dcaf17, Dcaf8, Dcakd, Dcn, Dcp1a, Dcps, Dcun1d1, Ddo, Ddx18, Ddx23, Ddx39b, Ddx49, Ddx60, Defa6, DEFB103B, DEFB105B, DEFB107A, DEFB119, DEFB132, Degs1,
Depdc5, Deptor, Des, Dffa, Dhcr24, Dhdds, Dhfr, Dhx32, Dhx38, Dkc1, Dlat, Dlc1, Dll4, Dmkn, Dmrta1, Dmtf1, Dnaaf10, Dnaaf11, Dnaaf3, Dnaaf6, Dnah14, Dnah5, DNAH7, Dnajb5, Dnajc12,
Dnajc19, Dnajc24, Dnajc4, Dnajc5b, Dnal1, Dnali1, Dnase2a, Dock8, Dot1l, Dpcd, Dpep2, Dpep2nb, Dpep3, Dpf2, Dph1, Dpy19l2, Dpyd, Dpysl4, Dpysl5, Dram2, Drd3, Dscam, Dscaml1, Dsg1a, Dsg4,
Dspp, Dtd1, Dus4l, Dusp12, Dusp21, Dusp28, Dusp8, Dux, Dydc2, Dync1i1, Dync2i2, Dynlrb2, DYNLT1, DYNLT2, Dynlt2b, Dynlt4, Dytn, E2f5, Ear3, Ebag9, Ebna1bp2, Ece2, Echs1, Eci2, Edn1,
Eef1akmt3, Efcab14, Efemp2, Efhc1, Efl1, Efna4, Egr1, Ehbp1, Ehd2, Ehd4, Eif1ax, Eif2ak2, Eif2b2, Eif3i, Eif3j1, Eif4a3, Eif4e, Eif4e1b, Eif4g1, Elof1, Elp2, Elp3, Elp4, Emc2, Emcn,
Enam, Engase, Enkur, Eno1, Eno4, Enox2, Enpp3, Enthd1, Entpd1, Entpd4, Eny2, Epgn, Ephx1, Eps8, Eqtn, Erc2, Ercc1, Ercc5, Ereg, Ergic2, Erich2, Erich6b, Ermard, ERVFRD-1, Esd,
Esf1, Esrp1, Ets1, Ets2, Etv1, Etv2, Etv3, Eva1c, Evl, Exd2, Exoc1, Exoc2, Exosc4, Exph5, Extl1, Extl3, F3, F8a, Fabp2, Faim, Fam107b, Fam110c, Fam117a, Fam120c, Fam131b,
FAM156A, Fam168a, Fam171a1, Fam174a, Fam181b, Fam217a, FAM236B, Fam3b, Fam76b, Fam81b, FAM90A19, FAM9B, Fancc, Fance, Fasl, Fat4, Fbf1, Fbh1, Fbln2, Fbxl14, Fbxl15, Fbxl4, Fbxl7, Fbxo40, Fbxw20,
Fchsd2, Fcna, Fcrla, Fdcsp, Fem1c, Fer1l6, Ferd3l, Fes, Ffar1, Fgd1, Fgf16, Fgf9, Flg, Fgfr1, Fgl1, Fhl5, Fign, Fkbp7, Flacc1, Flg2, Flot2, Flt4, Flywch1, Fmnl3, Fmo4, Fmr1,
Fmr1nb, Fn3krp, Fndc7, Folr2, Foxa1, Foxf2, Foxn3, Foxn4, FPGT-TNNI3K, Fpr2, Frem3, Frmd4a, Frmd7, FTL, Fundc1, Fundc2, Fuz, Fyb1, Fyco1, Fyn, Fyttd1, Fzd6, G6pc3, Gabpb1, Gabra4,
Gabra6, Gabrb1, Gabrg1, Gabrr3, Gal3st3, Galk2, Galp, Garin1a, Gask1a, Gast, Gata4, Gatad1, Gatb, Gbp2, Gbp4, Gbp6, Gcat, Gcfc2, Gcgr, Gcm1, Gcnt1, Gdap1, Gdpd2, Gdpd4, Gfra4,
Ghdc, Ghrh, Gid4, Gigyf2, Gimap1, Gimap5, Gimd1, Gin1, Git2, Gja5, Gja8, Gk5, Gkn1, Glipr1l1, Glmn, Glra2, Glt8d2, Gltpd2, Glyat, Glyatl3, Glyr1, Cycs, Gm527, Gmfg, Gnal,
Gnb1, Gng8, Golga3, Gorab, Gosr2, Gp2, Gpat4, Gpatch11, Gpcpd1, Gpnmb, Gpr101, Gpr156, Gpr174, Gpr183, Gpr21, Gpr22, Gpr34, Gpr52, Gpr55, Gpr75, GPR75-ASB3, Gpr85, Gpx6, Grb14, Grid2,
Grik5, Grin2b, Gripap1, Grm1, Grn, Grtp1, Grwd1, Gsdmc, Gsg1l2, Gstm1, Gstp1, Gtf2a2, Gtf3c1, Gtf3c4, Gulp1, Gzma, Gzmb, Gzmk, Gzmm, H1f6, H1f8, H2ab2, H2ac20, H2ac4, H2al3,
H2ap, H2bc11, H2bc13, H2bc4, H2BW1, H3c13, H3Y2, H4C15, Hacd4, Hacl2, Hand1, Hao1, Hao2, Havcr1, HBA2, Hbq1a, Hdac11, Hdhd3, Hdhd5, Heatr3, Heatr5b, Heca, Hectd2, Helq, Helz2,
Hepacam, Hes3, Hes7, Hey1, Hid1, Higd2a, Hjv, HLA-DMB, HLA-DQB2, HLA-DRA, Hltf, Hmg20a, Hmgn5, Hmx2, Hnrnph2, Hopx, Hoxa6, Hoxb3, Hoxd1, Hoxd8, Hrnr, Hs1bp3, Hsbp1l1, Hsd17b10, Hsd3b1,
Hsp90b1, Hspa5, Hspb6, Hspe1, Htatsf1, Hyal2, Id2, Idh3b, Ids, Iffo1, Ifi211, Ifi44, Ifit1bl2, Ifit3, Ifna7, Ifne, Ifng, Ifnk, Ifrd1, Ift43, Ift70b, Igbp1, Igf2r, Igip, Igsf1,
Il10, Il11ra1, Il16, Il17d, Il17f, Il17rc, Il17re, Il18, Il18r1, Il1f10, Il1rl1, Il21, Il22, Il22ra2, Il23r, Il24, Il25, Il3, Il31ra, Il36g, Il4, Il4ra, Ildr1, Ildr2, Immp1l,
Impdh2, Impg2, Ing5, Inhca, Inip, Inpp5k, INS, Insc, Insig2, Ints10, Ints2, Ints9, Ipcef1, Iqgap1, Iqsec2, Irag2, Irak4, Irf5, Irf6, Irx4, Isca1, Isg15, ISOC2, Ist1, Itgad,
Itgam, Itgav, Itm2c, Itpkb, Itsn2, Jak3, Jam3, Jarid2, Jmjd8, Jph4, Jsrp1, Kansl1, Kat5, Kat6b, Katnal1, Katnip, Kbtbd4, Kbtbd6, Kbtbd7, Kcna7, Kcnab1, Kcnh5, Kcnh8, Kcnj13, Kcnj3,
Kcnk18, Kcnmb3, Kcns3, Kctd18, Kctd5, Kdelr2, Kdm3b, Kdm4c, Kdm4d, Kdm6b, KHDC1L, Khsrp, Kif4-ps, Kif5a, Kif6, Kifap3, KIR2DL4, Kirrel2, Kit, Kitl, Klf8, Klhl21, Klhl28, Klhl32, Klhl40,
Klk1, Klk14, Klk15, Klk4, Klk6, Klrb1, Klrc1, Kmt5a, Kncn, Krt19, Krt33a, Krt4, KRT6C, Krt73, Krtap1-4, KRTAP10-11, Krtap11-1, KRTAP13-2, KRTAP13-3, Krtap27-1, Krtap3-3, Krtap4-1, KRTAP4-3, KRTAP4-5, KRTAP5-11,
Krtap5-2, Krtdap, Ksr1, Kti12, Ktn1, L3mbtl1, L3mbtl2, Lactbl1, Lalba, Lama2, Lama4, Lamb3, Lamc2, Lamtor3, Lamtor5, Lancl2, Lars1, Lasp1, Lca5l, Lce1m, Lcn6, Lcn8, Lcp2, Lctl, Ldah,
Ldha, Ldhd, Ldlr, Ldlrad2, Lgals3, Lgalsl, Lgmn, Lhfpl3, Lhx2, Lime1, Lin7a, Lipc, Lipk, Lmbrd1, Lmo2, Lmo3, Lnp1, Lnx1, Lnx2, LOC107987479, LOC112694756, Lpar4, Lpin2, Lrguk, Lrig3,
Lrmda, Lrp12, Lrp1b, Lrp2, Lrrc10, Lrrc27, Lrrc31, LRRC37A2, Lrrc38, Lrrc4, Lrrc46, Lrrc49, Lrrc52, Lrrcc1, Lrrd1, Lrriq4, Lrrtm3, Lrrtm4, Lrtm1, Lsm3, Ltbp3, Lum, Ly6g5b, Ly6l, LY6S,
Lyrm2, Lysmd1, LYZL2, Lzts1, Lzts3, Mab21l1, Mab21l2, Magea10, Mageb5, Mageb6-ps, MAGEC3, Magohb, Mal2, Mamdc2, Man2c1, Map1s, Map7d3, Mapk10, Mapk1ip1l, Mapt, Marchf10, Marchf4, Max, Mbnl2, Mc1r,
Mcmdc2, Mctp1, Mdga1, Mdm4, Med13, Med19, Med24, Med31, Med7, Medag, Mef2b, Mef2c, Megf11, Meox2, Mep1b, Mepe, Metap1, Mettl1, Mettl24, Mettl4, Mettl8, Mettl9, Mfap2, Mfap5, Mfhas1,
Mfn1, Mgam2-ps, Mgat4c, Mgp, Mgst1, Mideas, Miga1, Mindy4, Mindy4b-ps, Mipep, Mitf, MIURF, Mlip, Mllt10, Mmab, Mmd, Mmd2, Mmp12, Mmp13, Mmp3, Morc1, Mpg, Mppe1, Mprip, Mpz,
Mpzl3, Mreg, Mrgprx1, Mrln, Mroh2a, Mroh2b, Mroh9, Mrpl10, Mrpl11, Mrpl24, Mrpl34, Mrpl4, Mrpl44, Mrpl45, Mrpl46, Mrpl9, Mrps10, Mrps16, Mrps17, Mrps18c, Mrps21, Mrps31, Mrps35, Ms4a10, MS4A6A,
Ms4a8a, Msantd2, Msantd5, Msh3, Msh4, Msr1, Msrb2, Mss51, Mst1r, Mstn, Msx2, Mt4, Mtch2, Mtcl3, Mterf1a, Mtfmt, Mtg1, Mthfd1, Mtif2, Mtmr7, Mtrfr, Muc15, Muc20, MUC3B, Musk,
Mvk, Mx1, Myb, Mybpc3, Mycbp, Myct1, Myh3, Myl1, Myl4, Myl6b, Mylk, Mylpf, Myo15b, Myo1d, Myo1f, Myo5b, Myo9a, Myog, Myot, Mypn, Mzb1, Mzt1, Naalad2, Nabp1, Nacad,
Nampt, Nanos2, Nanp, Nans, Nasp, Nat8, Naxe, Ncbp1, Nck2, Ncr1, Ncstn, Ndn, Ndp, Ndst3, Ndufa3, Ndufa5, Ndufaf1, Ndufaf5, Ndufaf7, Ndufb8, Ndufb9, Ndufc1, Ndufs3, Ndufs4, Ndufs5,
Neb, Nefl, Neil3, Nek4, Nek5, Nek9, Neurod6, Nfatc1, Nfia, Nfkbiz, Nfrkb, Ngef, Nhlrc1, Nhsl2, Niban3, Nin, Ninl, Nipal2, Nipsnap3a, Nkain1, Nkiras1, Nlrc4, Nlrp14, Nlrp4e, Nlrp9b,
Nme5, Nme8, Nmt1, Nmu, Nol3, Nom1, Nono, Nopchap1, Notch1, Nphp1, Nphs1, Nploc4, Npr2, Nprl3, Npw, Nr0b1, Nr0b2, Nr1d1, Nr1d2, Nr1h4, Nr1i3, Nr2e1, Nr2f2, Tec, Nrarp,
Nrsn2, Nrxn1, Nrxn3, Nsrp1, Nsun7, NT5C1B-RDH14, Nt5c3, Nt5dc2, Nt5e, Ntrk1, Ntrk2, Ntrk3, Nudt11, Nudt13, Nudt15, Nudt16, Nudt19, Nudt21, Nuf2, Nup160, Nutf2, NUTM2F, Nvl, Nxnl1, Oas1b,
Oaz1, Obi1, Obp2b, Ocrl, Odad2, Odaph, Odf2l, Ogfod1, Olah, Olfm1, Olfm4, Olfml1, Olr1, Omd, Omg, Onecut1, Oosp1, Oosp2, Opcml, Ophn1, Opn1sw, Opn4, Oprm1, Or10a2, Or10a3,
Or10ad1, OR10AG1, Or10d3, OR10G2, Or10g6, Or10g9, OR10H2, Or10q1, Or10w1, OR11A1, Or11g2, Or11h4, Or11h6, Or11h7, Or13a1, OR13C8, OR13F1, OR14A2, OR14C36, Or14j1, OR1F1, Or1j4, Or1n1, Or1r1, Or1s2,
OR2A1, Or2a12, Or2a14, OR2A2, Or2a25, Or2ag2, OR2AJ1, OR2AK2, OR2AP1, Or2d2, Or2d3, Or2f2, Or2h1, Or2i1, OR2J2, Or2l13, OR2T5, OR2T7, Or2v1, Or2w1, Or2y1, Or3a1, OR4A16, Or4b1, Or4c11,
Or4c15, OR4C16, OR4C45, OR4C46, OR4C5, OR4C6, Or4d1, Or4d10, Or4d11, Or4d5, Or4e1, Or4e2, Or4f17, OR4F29, Or4f6, Or4k15, Or4k2, Or4k5, Or4l1, Or4q3, Or4s2, OR4X1, OR4X2, Or51b4, Or51b6,
Or51f1, Or51g2, Or51m1, OR51V1, Or52e4, OR52E6, OR52I1, Or52j3, Or52m1, Or52n1, Or52n2, Or52p1, Or52r1, Or56a3, Or56a4, Or56b1, Or56b2, Or5a1, OR5AC2, Or5al1, Or5an1, Or5ar1, Or5b12, Or5b3, Or5c1,
Or5d14, Or5d16, Or5d18, Or5d3, OR5F1, OR5H15, Or5i1, OR5K2, Or5k3, OR5K4, OR5L1, OR5M1, Or5m3, Or5m9, OR5P2, OR5P3, OR5T2, OR5T3, OR5W2, Or6a2, Or6b3, Or6c1, Or6c6, Or6c65, Or6c70,
Or6c76, Or6k2, Or6k6, Or6n2, Or6y1, OR7A17, OR7C2, OR7D4, OR7E24, OR7G1, OR7G2, OR7G3, Or8b12, Or8b3, Or8b4, Or8d1, Or8d2, OR8G5, OR8H3, Or8k1, Or8k3, OR8K5, Or8u3, Or9a2, OR9H1,
Or9i1, Or9k2, Or9q2, Orai3, Orc6, Orm2, Ormdl2, Oscar, Osmr, Osr1, Ostm1, Ostn, Otc, Otogl, Otol1, Otop1, Mia, Otud7a, Otx2, Ovol3, Oxct1, Oxct2a, P3h1, P3h3, P4ha2,
P4htm, Pabpc6, Pacrgl, Pacsin2, Pagr1a, Paox, Paqr3, Paqr5, Paqr8, Parl, Parp4, Parva, Pasd1, Pate3, Pate4, Pbdc1, Pcca, Pcdh10, Pcdha1, Pcdha11, Pcdha12, Pcdha2, Pcdha3, Pcdha4, Pcdha5,
Pcdha9, Pcdhb12, Pcdhb14, Pcdhb15, Pcdhb16, Pcdhb3, Pcdhb4, Pcdhb5, Pcdhb7, Pcdhb9, Pcdhga1, Pcdhga3, Pcdhga5, Pcdhga8, Pcdhgb4, Pcdhgc3, Pcdhgc5, Pcnx4, Pcp4l1, Pcsk1, Pdcl3, Pde7b, Pde9a, Pdhx, Pds5b,
Pdss1, Pdzd2, Pdzd9, Pebp4, Peli2, Per1, Per2, Pex7, Pfkfb2, Pfkl, PGAM4, Pgap1, Pgap3, Pgbd1, Pgcka1, Pgk2, Pglyrp3, Pgpep1l, Pgr, Phactr1, Phf11, Phka2, Phkg1, Phldb1, Phldb2,
Phyhipl, Pigbos1, Pigr, Pik3c2g, Pik3c3, Pik3r2, Pin4, Pip4p2, Pipox, Pkd2l2, Pklr, Pkn2, Pla1a, Pla2g2a, Pla2g4a, Pla2g4e, Plaat5, Plac8l1, Plcxd3, Plekha5, Plekhg1, Plet1, Plin4, Plk4, Plod1,
Plpbp, Plpp6, Plppr2, Plppr5, Pls3, Plscr1, Plscr4, Plscr5, Plxdc2, Plxna3, Pm20d1, Pmel, Pmepa1, Pmpcb, Pnkd, PNMA6F, Pnn, Pnpla1, Pnpla3, Poglut1, Poglut2, Pogz, Pola1, Pold4, Poldip2,
Pole2, Poll, Polr1a, Polr1d, Polr1e, Polr2a, Polr2k, Polr3b, Pom121l12, Pomk, Pon3, Postn, Potefam1, Pou2af2, Pou2f3, Pou3f4, Pou4f1, PPAN-P2RY11, Pparg, Ppargc1a, Ppbp, Ppef1, Ppih, Ppm1d, Ppm1g,
Ppp1r14a, Ppp1r14c, Ppp1r1c, Ppp1r3a, Ppp1r42, Ppp2r3c, Ppp4r3c1, PRAMEF7, Prdm1, Prdm5, Prex2, Primpol, Prkag1, Prkar1a, Prkar2a, Prkd1, Prkd2, Prl, Prm3, Prmt5, Prnp, Proser3, Prox1, Prpf38a, PRR23B,
Prr5l, Prr9, Prrg1, Prss2, Prss58, Cap1, Prune1, Prx, Psen1, Psma4, Psma8, Psmb1, Psmb2, Psmd10, Psmd12, Psmd4, Psmd5, Psmd6, Psme2, Psme3, Psmf1, Psrc1, Ptcd3, Ptchd4, Ptger2,
Ptger4, Ptges2, Ptgfr, Ptgfrn, Ptgir, Ptk6, Ptpn2, Ptpn20, Ptprg, Ptprn2, Ptprq, Ptpru, Ptprz1, Ptrh2, Pttg1ip, Ptx3, Pus7l, Pusl1, Pvr, Pwp1, Pwwp2a, Pwwp3a, Pwwp3b, PWWP4, Pxdn,
Pxmp2, Pym1, Pzp2, Qpctl, Qrfpr, Rab27a, Rab33b, Rab35, Rab38, Rab3b, Rab3c, Rab5c, Rab8b, Rabep1, Rabif, Rad18, Rad21l, Rai14, Ranbp10, Rangap1, Rarg, Rasgrp3, Rbks, Rbm17, Rbm4,
Rbm41, Rbm47, Rbm7, Rbmx, Rbmx2, RBMXL3, RBMY1D, Rcan1, Rcan2, Rcc1, Rdh13, Rdh16, Rdm1, Rec114, REG1A, REG1B, Rell1, Reps1, Retn, Retnlb, Rflna, Rftn2, Rgn, Rgs18, RHCE,
Rheb, Rhobtb1, Rhobtb2, Ribc1, Rigi, Riiad1, Rilpl2, Rimbp2, Rimkla, Rimklb, Rimoc1, Ripor3, Rlig1, Rnase1, Rnase10, Rnase6, Rnase9, Rnaseh1, Rnf141, Rnf150, Rnf19a, Rnf216, Rnf220, Rnf26, Rnf31,
Rnf39, Rnf40, Rnf7, Rngtt, Robo2, Rora, Rpap1, Rpap2, Rpe65, Rpf2, Rpl15, Rpl35, Rpl36al, Rpp30, Rprml, Rps16, Rps6ka3, Rpusd4, Rragb, Rrm1, Rsad2, Rsbn1l, Rskr, Rsph4a, Rsph6a,
Rtca, Rtl8c, Rtp2, Rtp4, Rttn, Rubcn, Rundc1, Rundc3a, Rwdd1, Rxfp2, Rxrb, S100a11, S100a9, Saal1, Samd12, Samsn1, Samtor, Sarnp, Sash3, Saxo2, Scamp4, Scap, Scarb2, Scart1, Scg3,
Scgb3a1, Scgn, Scin, Scml4, Scn3a, Scn8a, Sdc2, Sdc4, Sdf2, Sdhaf4, Sdhc, Sdsl, Sec14l2, Sec14l3, Sec16a, Sec22b, Sec24c, Sec63, Secisbp2l, Sel1l2, Selenbp1, Selenop, Selenow, Sem1, Sema3c,
Sema3e, Sema4f, Senp2, Senp8, Sepsecs, Septin10, Septin8, SERPINA1, Serpina1f, SERPINA3, Serpina7, Serpina9, SERPINB1, Serpinb10, Serpinb11, Serpinb12, Serpinb2, SERPINB3, Serpinb6a, Serpinb9, Serpini2, Setd1b, Setx, Sf3a3, Sf3b5,
Sfpq, Sfswap, Sgip1, Sgk3, SGO2, Sgpp2, Sgta, Sh2d1b1, Sh3bp2, Sh3gl3, Sh3kbp1, Sh3pxd2a, Shisa2, Shkbp1, Shroom1, Sike1, Sipa1l3, Sir2l1, Sirpb1a, Six5, Ska1, Ska2, Slamf7, Slamf9, Slc10a2,
Slc12a2, Slc12a3, Slc12a6, Slc12a8, Slc15a2, Slc15a5, Slc16a4, Slc17a6, SLC22A9, Slc23a3, Slc25a12, Slc25a15, Slc25a17, Slc25a31, Slc25a45, Slc25a46, Slc28a1, Slc28a2, Slc2a7, Slc30a3, Slc35a2, Slc35a5, SLC35E2B, Slc35h1, Slc36a3,
Slc38a1, Slc38a11, Slc38a7, Slc39a1, Slc39a3, Slc39a7, Slc48a1, Slc4a4, Rft1, Slc5a12, Slc5a2, SLC5A4, SLC60A2, Slc6a1, Slc7a13, Slc7a7, Slc9a5, Slc9b2, Slc9c1, SLC9C2, SLCO1A2, SLCO1B1, Slco1c1, Slf2, SLFN11,
SLFN12L, Slfn5, Slpi, Sltm, Smad5, Smarcd3, Smc1a, Smco1, Smim10l1, Smim22, Smim29, Smn1, Smox, Smpdl3a, Smtnl1, Smyd5, Snn, Snrpd2, Snrpe, Snw1, Snx30, Snx7, Soat1, Soat2, Sod2,
Sofu1, Sord, Sowahc, Sox30, Sp8, Spaca6, Spag11a, Spag17, Spag6, Spam1, Spata16, Spata24, SPATA31A1, SPATA31F1, Spata31g1, Spata31h1, Spata46, Spata6l, Spatc1, Spats1, Spcs3, Spem3, Spg11, Spib, Spice1,
SPIN2B, Spink13, SPINK9, Spint1, Spint4, Spmip5, Spns2, Spock3, Spop, Sppl2a, Sprr3, Spta1, Sptlc3, Sptssb, Srfbp1, Sri, Srpx2, Srsf7, Sry, Ssb, Ssr1, Ssr2, Ssu2, SSX4B, St6galnac1,
St8sia3, Stab2, Stag2, Stap1, Stat4, Stc1, Stk24, Stk25, Stn1, Ston1, Ston2, Stox1, Strip2, Strn4, Stt3a, Stx18, Stx19, Sult1b1, SULT1C3, SULT1C4, Sult2a1, Sult6b1, Sumf1, Sumo1, Sun5,
Supt3, Supv3l1, Susd1, Susd5, Svop, Sycp2, Sycp3, Syngr4, Synpo2, Sys1, Sytl2, Sytl3, Taar1, Taar2, TAAR8, Taar9, Tac4, Tacr2, Tafa5, Tagln2, Taldo1, Tardbp, Tarm1, TAS2R10, TAS2R13,
Tas2r139, TAS2R14, Tas2r142-ps5, Tas2r146-ps1, TAS2R40, TAS2R41, Tatdn1, Tax1bp1, Tbc1d19, Tbc1d24, Tbc1d9, Tbcc, Tbp, Tbxas1, Tcaf1, Tcap, Tcea1, Tceal1, Tceal6, Tcf3, Tchhl1, TCL1B, TCP10L, TCP11X1, Tctn1,
Tdrp, Tecrl, Tectb, Teddm1a, Tefm, Tektl1, Telo2, Tenm2, Tenm4, Polk, Tes, Tet3, Tex13d, Tex36, Tex47, Tex48, Tex50, Tex9, Tfap2d, Tfap4, Tfec, Tgds, Tgif1, TGIF2LY, Tgm4,
Thada, Thbs1, Thnsl1, Thoc2, Thy1, Tifa, Tifab, Tigd4, Tigit, Timm13, Timm50, Tinagl1, Tjp2, Tktl1, Tlcd3a, Tldc2, Tlr1, Tlr9, Tlx2, Tm2d3, Tm9sf4, Tmc3, Tmem100, Tmem108, Tmem138,
Tmem141, Tmem143, Tmem144, Tmem147, Tmem14a, Tmem156, Tmem168, Tmem179, Tmem182, Tmem185a, Tmem19, Tmem200c, Tmem208, Tmem216, Tmem234, Tmem236, Tmem259, Tmem260, Tmem270, Tmem275, Tmem35a, Tmem39a, Tmem45a, Tmem47, Tmem52b,
Tmem54, Tmem62, Tmem63a, Tmem63c, Tmem79, Tmigd1, Tmod3, Tmprss11a, Tmprss15, Tmprss4, Tmprss5, Tmprss7, Tmub2, Tnfaip2, Tnfaip3, Tnfaip6, Tnfaip8l2, TNFAIP8L2-SCNM1, TNFRSF10D, Tnfrsf11a, Tnfsf14, Tnfsf9, Tnmd, Tnp2, Tnpo2,
Tnrc6c, Togaram1, Tom1, Tomm20l, Top2a, Tor1aip2, Tor3a, Tpcn2, Tph1, Tph2, Tpk1, Tpm4, Tpp2, Tpte, Trem1, Trem2, Treml1, Trim26, Trim28, Trim40, Trim43b, Trim45, Trim5, Trim7, Triml2,
Trip10, Trip12, Trmt112, Trmt13, Trp53inp2, Trpc1, Trpc4ap, Trpc5os, Trpv2, Tsc1, Tsga13, Tshb, Tslp, Tspan6, Tspyl1, Tsr1, Tssk4, Tstd2, Ttc12, Ttc23, Ttc29, Ttc32, Ttc8, Ttc9, Ttll9,
Ttpa, Ttr, Tub, Tufm, Txn2, Txndc12, Txnl4b, Tyro3, U2surp, Uba3, Ubc, Ube2d2a, Ube2f, Ube2u, Ube2z, Ubiad1, Ubl3, Ubl4a, Ubqln3, Ucn3, Ugt1a1, UGT1A3, Ugt1a6a, Ugt1a7c, Ulk4,
Umod, Urad, Urb1, Uroc1, Usf1, Ush2a, Uso1, Usp32, Usp33, Usp37, Usp39, Usp44, Usp5, Usp6nl, Usp8, Usp9y, Utp23, Uts2, Uty, Uvrag, Vapb, Vbp1, Vcam1, Vegfd, Vgll1,
Vgll2, Vgll4, Vhl, Vipas39, Vldlr, Vma12, Vmp1, VN1R4, VN1R5, Vps25, Vps33a, Vps53, Vps72, Vps8, Vsig1, Vsig10l, Vsig10l2, Vsig2, Vsig4, Vstm4, Vta1, Vwa2, Vwa3a, Vwa5a, Vwce,
Wars2, Wdfy1, Wdfy2, Wdr18, Wdr31, Wdr43, Wdr64, Wdr75, Wdr77, Wdsub1, Wnk3, Wnt16, Wnt8a, Wscd1, Wtap, Xiap, Xkrx, Xpc, Xpot, Xrn1, Xrra1, Xylt1, Ypel1, Ythdc2, Zan,
Zar1l, Zbbx, Zbp1, Zbtb11, Zbtb33, Zbtb34, Zbtb37, Zc2hc1a, Zc3h14, Zc3h7a, Zc3h7b, Zc3hav1, Zcchc12, Zdhhc11, Zdhhc15, Zdhhc8, Zdhhc9, Zfp1, Zfp112, Zfp143, Zfp212, Zfp239, Zfp280c, Zfp3, Zfp329,
Zfp341, Zfp37, Zfp382, Zfp42, Zfp46, Zfp488, Zfp521, Zfp532, Zfp608, Zfp740, Zfp775, Zfp92, Zfpm2, Zg16, Zglp1, Zgpat, Zik1, Zmiz1, Zmpste24, Zmym1, Zmynd15, ZNF121, ZNF205, ZNF226, ZNF233,
ZNF274, ZNF286A, ZNF324B, ZNF34, ZNF358, ZNF395, ZNF429, ZNF444, ZNF519, ZNF582, ZNF688, ZNF721, ZNF724, ZNF747, ZNF780A, ZNF845, ZNF892, Znfx1, Zp3, Zpld1, Zscan18, Zswim2, Zyg11b, Zzz3
